NOC2L-4.1
Homo sapiens, LncTarD

Positively regulated targets (1):
- YAP1 (Yes1 associated transcriptional regulator): Cervical cancer, ceRNA(miR-630), cell migration(+);cell proliferation(+); PMID 31099044
